DAW1 (Homo sapiens): relations recorded in MSigDB transcription factor motif sets

DAW1 has its expression controlled by NR3C1; NRF1; RFX1.